Organism: Homo sapiens
Source: Harmonizome dataset PFOCR Pathway Figure Associations 2024
Set type: pathway
Association: protein-pathway associations extracted from figures in published literature
Measurement: association by literature curation

Genes (16):
- AKT1 (AKT serine/threonine kinase 1)
- CCNB1 (cyclin B1)
- AKT2 (AKT serine/threonine kinase 2)
- STAT3 (signal transducer and activator of transcription 3)
- CCND3 (cyclin D3)
- NOTCH1 (notch receptor 1)
- MTOR (mechanistic target of rapamycin kinase)
- CCND1 (cyclin D1)
- BAX (BCL2 associated X, apoptosis regulator)
- IK (IK cytokine)
- HES1 (hes family bHLH transcription factor 1)
- XIAP (X-linked inhibitor of apoptosis)
- CDC25A (cell division cycle 25A)
- CDH2 (cadherin 2)
- CDH1 (cadherin 1)
- PCNA (proliferating cell nuclear antigen)

Gene list: PMC11266911__F2
Molecular mechanism of antitumoral properties of 6‐shogaol (Pathway Figure Optical Character Recognition, )
Study: PMC11266911
Link: https://pfocr.wikipathways.org/figures/PMC11266911__F2.html
